Organism: Mus musculus
Source: miEAA, miRWalk GO mature

microRNAs (5):
mmu-miR-190a-5p, mmu-miR-223-3p, mmu-miR-362-5p, mmu-miR-15a-5p, mmu-miR-324-3p

microRNA set: GO0034067 protein localization in golgi apparatus
